# primary adrenal insufficiency

Organism: Homo sapiens
Source: Harmonizome dataset HPO Gene-Disease Associations
Set type: phenotype
Association: gene-phenotype associations by mapping disease genes to disease phenotypes
Measurement: association by data aggregation

Genes (56):
- AAAS (aladin WD repeat nucleoporin)
- ABCD1 (ATP binding cassette subfamily D member 1)
- AIRE (autoimmune regulator)
- BMP4 (bone morphogenetic protein 4)
- CCDC22 (CCC complex scaffolding subunit CCDC22)
- CYP11B2 (cytochrome P450 family 11 subfamily B member 2)
- GATA4 (GATA binding protein 4)
- GLI3 (GLI family zinc finger 3)
- GMPPA (GDP-mannose pyrophosphorylase A)
- HBB (hemoglobin subunit beta)
- HESX1 (HESX homeobox 1)
- HSD11B2 (hydroxysteroid 11-beta dehydrogenase 2)
- HSD17B4 (hydroxysteroid 17-beta dehydrogenase 4)
- LHX4 (LIM homeobox 4)
- MAP3K1 (mitogen-activated protein kinase kinase kinase 1)
- MT-CO1 (mitochondrially encoded cytochrome c oxidase I)
- MT-CO2 (mitochondrially encoded cytochrome c oxidase II)
- MT-CO3 (mitochondrially encoded cytochrome c oxidase III)
- MT-ND1 (mitochondrially encoded NADH dehydrogenase 1)
- MT-ND4 (mitochondrially encoded NADH dehydrogenase 4)
- MT-ND5 (mitochondrially encoded NADH dehydrogenase 5)
- MT-ND6 (mitochondrially encoded NADH dehydrogenase 6)
- MT-TF (mitochondrially encoded tRNA phenylalanine)
- MT-TH (mitochondrially encoded tRNA histidine)
- MT-TL1 (mitochondrially encoded tRNA leucine 1 (UUA/G))
- MT-TQ (mitochondrially encoded tRNA glutamine)
- MT-TS1 (mitochondrially encoded tRNA serine 1 (UCN))
- MT-TS2 (mitochondrially encoded tRNA serine 2 (AGU/C))
- MT-TW (mitochondrially encoded tRNA tryptophan)
- MTHFR (methylenetetrahydrofolate reductase)
- NR0B1 (nuclear receptor subfamily 0 group B member 1)
- NR5A1 (nuclear receptor subfamily 5 group A member 1)
- PCSK1 (proprotein convertase subtilisin/kexin type 1)
- PEX1 (peroxisomal biogenesis factor 1)
- PEX10 (peroxisomal biogenesis factor 10)
- PEX11B (peroxisomal biogenesis factor 11 beta)
- PEX12 (peroxisomal biogenesis factor 12)
- PEX13 (peroxisomal biogenesis factor 13)
- PEX14 (peroxisomal biogenesis factor 14)
- PEX16 (peroxisomal biogenesis factor 16)
- PEX19 (peroxisomal biogenesis factor 19)
- PEX2 (peroxisomal biogenesis factor 2)
- PEX26 (peroxisomal biogenesis factor 26)
- PEX3 (peroxisomal biogenesis factor 3)
- PEX5 (peroxisomal biogenesis factor 5)
- PEX6 (peroxisomal biogenesis factor 6)
- SCNN1B (sodium channel epithelial 1 subunit beta)
- SCNN1G (sodium channel epithelial 1 subunit gamma)
- SIX6 (SIX homeobox 6)
- SRY (sex determining region Y)
- TCTN3 (tectonic family member 3)
- VAMP7 (vesicle associated membrane protein 7)
- VANGL2 (VANGL planar cell polarity protein 2)
- WASHC5 (WASH complex subunit 5)
- WT1 (WT1 transcription factor)
- WWOX (WW domain containing oxidoreductase)

Link: http://compbio.charite.de/hpoweb/showterm?id=HP:0008207
